phosphatidylinositol metabolic process
Candida albicans SC5314, Gene Ontology annotations

The chemical reactions and pathways involving phosphatidylinositol, any glycophospholipid in which a sn-glycerol 3-phosphate residue is esterified to the 1-hydroxyl group of 1D-myo-inositol.

Identifier: GO:0046488
Synonyms: phosphatidylinositol metabolism; phosphoinositide metabolic process; phosphoinositide metabolism; PtdIns metabolic process; PtdIns metabolism
Parent terms: is a glycerophospholipid metabolic process
Child terms with annotated genes: phosphatidylinositol biosynthetic process (2); phosphatidylinositol acyl-chain remodeling (2); phosphatidylinositol dephosphorylation (7)
Aspect: biological process
Evidence codes: IEA electronic annotation

Genes annotated directly: acts upstream of or within, IEA (4):
- INP52
- FAB1 (1-phosphatidylinositol-3-phosphate 5-kinase)
- MSS4 (1-phosphatidylinositol-4-phosphate 5-kinase)
- PLD1 (phospholipase D)

Further genes annotated to more specific terms (10):
- CAALFM_C108860CA (phosphatidylinositol-3-phosphatase)
- CAALFM_C302010CA (uncharacterized protein)
- CAALFM_C601300WA (putative acyltransferase)
- CAALFM_C603040CA (phosphatidylinositol-3,5-bisphosphate 5-phosphatase)
- CAALFM_CR08430WA (uncharacterized protein)
- INP51 (phosphoinositide 5-phosphatase)
- INP54
- PIS1
- SAC1 (phosphatidylinositol-3-phosphatase)
- TEP1 (putative phosphatidylinositol-3,4,5-trisphosphate 3-phosphatase)
